Organism: Mus musculus
Source: miEAA, miRTarBase mature

microRNAs (4):
mmu-miR-140-5p, mmu-miR-155-5p, mmu-miR-3067-5p, mmu-miR-876-3p

microRNA set: Chrna2
